# dendritic branch

Organism: Mus musculus
Source: Gene Ontology annotations
Aspect: cellular component
Evidence codes: ISO sequence orthology

A dendrite arising from another dendrite.

Genes annotated directly: located in, ISO (7):
Map1a, Grin2b, Marcks, Akap9, Grin1, Dlg4, Map2

Identifier: GO:0044307
Synonyms: dendrite branch
Parent terms: is a dendrite
